Organism: Homo sapiens
Source: miEAA, miRTarBase mature

microRNAs (87):
hsa-let-7a-5p hsa-let-7b-5p hsa-let-7c-5p hsa-let-7d-5p hsa-let-7e-5p hsa-let-7f-5p hsa-let-7g-5p hsa-let-7i-5p hsa-miR-1273h-5p hsa-miR-149-3p hsa-miR-151a-3p hsa-miR-1827 hsa-miR-186-5p hsa-miR-198 hsa-miR-30b-3p hsa-miR-30c-1-3p hsa-miR-30c-2-3p hsa-miR-3122 hsa-miR-3133 hsa-miR-3165 hsa-miR-3197 hsa-miR-34b-3p hsa-miR-3529-5p hsa-miR-3614-5p hsa-miR-363-5p
hsa-miR-3661 hsa-miR-3672 hsa-miR-3689a-3p hsa-miR-3689b-3p hsa-miR-3689c hsa-miR-3689d hsa-miR-379-5p hsa-miR-3913-5p hsa-miR-3927-3p hsa-miR-3929 hsa-miR-4257 hsa-miR-4279 hsa-miR-4426 hsa-miR-4433a-3p hsa-miR-4458 hsa-miR-4463 hsa-miR-4478 hsa-miR-4499 hsa-miR-4500 hsa-miR-450a-1-3p hsa-miR-4647 hsa-miR-4649-3p hsa-miR-4662b hsa-miR-4722-5p hsa-miR-4728-5p
hsa-miR-4744 hsa-miR-4768-3p hsa-miR-4786-5p hsa-miR-485-5p hsa-miR-5002-5p hsa-miR-5009-3p hsa-miR-520a-5p hsa-miR-525-5p hsa-miR-548q hsa-miR-6134 hsa-miR-631 hsa-miR-6500-3p hsa-miR-6513-5p hsa-miR-665 hsa-miR-6745 hsa-miR-6765-5p hsa-miR-6779-5p hsa-miR-6780a-5p hsa-miR-6785-5p hsa-miR-6788-5p hsa-miR-6799-5p hsa-miR-6808-5p hsa-miR-6831-5p hsa-miR-6840-3p hsa-miR-6851-5p
hsa-miR-6864-3p hsa-miR-6880-5p hsa-miR-6883-5p hsa-miR-6884-5p hsa-miR-6893-5p hsa-miR-7106-5p hsa-miR-7160-5p hsa-miR-769-5p hsa-miR-7847-3p hsa-miR-887-5p hsa-miR-940 hsa-miR-98-5p

microRNA set: TBC1D19
